# Febrile Seizures

Organism: Homo sapiens
Source: Enrichr library GeDiPNet 2023
Set type: genes associated with a disease
Resource: http://gedipnet.bicnirrh.res.in/

Genes (77):
- GABRD (gamma-aminobutyric acid type A receptor subunit delta)
- CLCN2 (chloride voltage-gated channel 2)
- ACADM (acyl-CoA dehydrogenase medium chain)
- PIGH (phosphatidylinositol glycan anchor biosynthesis class H)
- GRIN2A (glutamate ionotropic receptor NMDA type subunit 2A)
- ASXL2 (ASXL transcriptional regulator 2)
- HS6ST2 (heparan sulfate 6-O-sulfotransferase 2)
- EFHC1 (EF-hand domain containing 1)
- MIR29B2CHG (MIR29B2 and MIR29C host gene)
- GNAO1 (G protein subunit alpha o1)
- CHD2 (chromodomain helicase DNA binding protein 2)
- SIK1 (salt inducible kinase 1)
- ERLIN2 (ER lipid raft associated 2)
- CDKL5 (cyclin dependent kinase like 5)
- ATP1A3 (ATPase Na+/K+ transporting subunit alpha 3)
- KCNA1 (potassium voltage-gated channel subfamily A member 1)
- ANO3-AS1 (ANO3 antisense RNA 1)
- STXBP1 (syntaxin binding protein 1)
- CACNA1A (calcium voltage-gated channel subunit alpha1 A)
- SLC35C1 (solute carrier family 35 member C1)
- SCN2A (sodium voltage-gated channel alpha subunit 2)
- CPLX1 (complexin 1)
- IFI44L (interferon induced protein 44 like)
- TBC1D24 (TBC1 domain family member 24)
- GPT2 (glutamic--pyruvic transaminase 2)
- HCN1 (hyperpolarization activated cyclic nucleotide gated potassium channel 1)
- ADGRV1 (adhesion G protein-coupled receptor V1)
- PNKP (polynucleotide kinase 3'-phosphatase)
- MBD5 (methyl-CpG binding domain protein 5)
- GABRB3 (gamma-aminobutyric acid type A receptor subunit beta3)
- VPS11 (VPS11 core subunit of CORVET and HOPS complexes)
- GABRG2 (gamma-aminobutyric acid type A receptor subunit gamma2)
- SLC12A5 (solute carrier family 12 member 5)
- SCN1B (sodium voltage-gated channel beta subunit 1)
- RSRC1 (arginine and serine rich coiled-coil 1)
- RNU12 (RNA, U12 small nuclear)
- SCN9A (sodium voltage-gated channel alpha subunit 9)
- CACNA1H (calcium voltage-gated channel subunit alpha1 H)
- CILK1 (ciliogenesis associated kinase 1)
- SLC25A22 (solute carrier family 25 member 22)
- NEUROD2 (neuronal differentiation 2)
- POGZ (pogo transposable element derived with ZNF domain)
- PIGQ (phosphatidylinositol glycan anchor biosynthesis class Q)
- MBOAT7 (membrane bound acylglycerophosphatidylinositol O-acyltransferase MBOAT7)
- APP (amyloid beta precursor protein)
- SLC6A3 (solute carrier family 6 member 3)
- TRIM8 (tripartite motif containing 8)
- CPA6 (carboxypeptidase A6)
- SLC2A1 (solute carrier family 2 member 1)
- CHAT (choline O-acetyltransferase)
- ANO3 (anoctamin 3)
- MT-TK (mitochondrially encoded tRNA lysine)
- GLS (glutaminase)
- PHIP (PHIP subunit of CUL4-Ring ligase complex)
- STX1B (syntaxin 1B)
- SLC6A1 (solute carrier family 6 member 1)
- SRPX2 (sushi repeat containing protein X-linked 2)
- SCN8A (sodium voltage-gated channel alpha subunit 8)
- CD46 (CD46 molecule)
- GABRA1 (gamma-aminobutyric acid type A receptor subunit alpha1)
- IMPA2 (inositol monophosphatase 2)
- GRIN1 (glutamate ionotropic receptor NMDA type subunit 1)
- KCNQ3 (potassium voltage-gated channel subfamily Q member 3)
- SCN1A (sodium voltage-gated channel alpha subunit 1)
- RPS6KA3 (ribosomal protein S6 kinase A3)
- JRK (Jrk helix-turn-helix protein)
- CASK (calcium/calmodulin dependent serine protein kinase)
- PIGP (phosphatidylinositol glycan anchor biosynthesis class P)
- DYRK1A (dual specificity tyrosine phosphorylation regulated kinase 1A)
- PCDH19 (protocadherin 19)
- CACNB4 (calcium voltage-gated channel auxiliary subunit beta 4)
- SCN1A-AS1 (SCN1A and SCN9A antisense RNA 1)
- KCTD7 (potassium channel tetramerization domain containing 7)
- TBCD (tubulin folding cofactor D)
- ARX (aristaless related homeobox)
- AUH (AU RNA binding methylglutaconyl-CoA hydratase)
- SETD5 (SET domain containing 5)
